Set: Palate Fistula
Species: Homo sapiens
Database: Harmonizome dataset DisGeNET Gene-Phenotype Associations
Link: https://www.disgenet.org/browser/0/1/0/C2032780
Set type: phenotype
Association: gene-phenotype associations curated from genetic association studies
Measurement: genetic association by data aggregation from genome-wide association and other genetic association studies

Genes (10):
ARHGAP29, BMP4, CDH1, DLG1, DLX4, IRF6, MSX1, NECTIN1, PTCH1, TP63
